GO term: negative regulation of mesenchymal stem cell differentiation
Species: Mus musculus
Database: Gene Ontology annotations
Description: Any process that stops, prevents or reduces the frequency, rate or extent of mesenchymal stem cell differentiation.
Identifier: GO:2000740
Parent terms: is a negative regulation of stem cell differentiation; is a regulation of mesenchymal stem cell differentiation
Regulates: negatively regulates mesenchymal stem cell differentiation
Child terms with annotated genes: negative regulation of amniotic stem cell differentiation (1)
Aspect: biological process
Evidence codes: IDA direct assay; IEA electronic annotation; IMP mutant phenotype; ISO sequence orthology

Genes annotated directly (3):
- Gsk3b (glycogen synthase kinase 3 beta): involved in, IEA; ISO
- Rest (RE1-silencing transcription factor): involved in, IEA; ISO
- Mir154 (microRNA 154): acts upstream of or within, IDA PMID:25959411; IMP PMID:25959411
